microRNA set: regulation of DNA damage checkpoint
Species: Homo sapiens
Database: miEAA, miRPathDB GO Biological process mature

microRNAs (2):
- hsa-miR-133a-5p
- hsa-miR-138-5p
